Organism: Xenopus tropicalis
Source: Alliance of Genome Resources disease annotations
Evidence codes: IEA electronic annotation

Associated genes (2):
- LOC100493548 (protein SSUH2 homolog): implicated via orthology, IEA based on SSUH2 (Hsa)
- ssuh2 (ssu-2 homolog): implicated via orthology, IEA based on SSUH2 (Hsa)

Disease: dentin dysplasia type IC
A dentin dysplasia characterized by tooth crowns that are normal in morphology, form, and color and roots that are short, blunt, and malformed, resulting in severe tooth hypermobility starting in late childhood followed by spontaneous tooth loss around 20 years of age, that has material basis in heterozygous mutation in the SSUH2 gene on chromosome 3p25.
Identifier: DOID:0070706
Synonyms: DENTIN DYSPLASIA, TYPE IC
Parent terms: is a autosomal dominant disease; is a dentin dysplasia
